# positive regulation of mononuclear cell migration

Organism: Homo sapiens
Source: miEAA, miRPathDB GO Biological process mature

microRNAs (2):
hsa-miR-146a-5p, hsa-miR-21-5p
